NP3
Homo sapiens, Harmonizome dataset DepMap CRISPR Gene Dependency

Glioblastoma cell line (Cancer Dependency Map)

Link: https://depmap.org/portal/cell_line/ACH-001609
Set type: cell line
Association: gene-cell line associations by sensitivity of cell line to gene knockdown
Measurement: relative cell proliferation

Genes (215):
RAP1GAP, ZNF615, TMX4, TBC1D17, RAD50, MCTS1, SLC48A1, ZNF613, MYL11, CALM1, ELN, CFAP299, ZNF701, KRTAP6-2, MUC5B, THNSL2, LZTS3, CDH17, EPHX2, MCEMP1, CPNE8, ZNF614, FTL, CCDC25, CCDC83,
SAFB2, IPO5, ARSG, CASP10, FTMT, SGO2, TAT, KRTAP20-1, RAB42, RBM27, ZNF649, NEFH, ZNF415, KRCC1, TCEANC, FERD3L, SHISA7, TMSB4X, FSD1, GSG1, SLC25A52, IQCF1, EXOC4, NR1H2, DAB1,
NKTR, RND1, G6PD, PRKAR1A, LAIR1, MANBAL, FPR3, KRTAP19-5, ZNF674, NKAPD1, LMNB2, SPRING1, AIDA, ZNF534, AHSP, GXYLT1, CCDC181, RNF157, RNF115, ZNF573, RBIS, FGFR1, CPAP, ZNF528, NCF4,
BEND5, OMA1, OR2A14, GSTA5, GHRH, GIT2, CHMP2B, UACA, SPATA7, ELAVL3, RBP2, PRADC1, LHX5, ZNF491, ABRAXAS1, C5, DAPK2, FGF6, C8A, TWIST2, AGK, ZNF177, KDSR, FOXM1, PCNT,
GRIK3, TNNT2, HMGXB3, KRTAP19-2, SOCS5, ZNF320, RDH13, KRTAP19-3, UBXN7, MAP1LC3B2, BMPR1A, BCAP31, JUN, TOMM70, PFDN4, SAMD9L, GTPBP1, SIGLEC8, THAP9, GPR25, ERCC6L, FRS2, SUPT20H, YIPF2, FGF11,
KRTAP19-6, S100A5, FREY1, WBP4, UNK, SLC26A11, ZNF141, FPR2, SOSTDC1, OR6B3, ABCC8, TBX1, SFTA2, EFCAB5, LTN1, APC, ZNF583, POLR3D, VDAC2, COL4A3, RSRC2, CHID1, GAL3ST1, NSMCE4A, TAS1R2,
RNFT2, ENPP5, MYH8, GPX8, ACOT12, ANTXRL, ANAPC13, GRIK1, CCDC78, RNF31, SIN3B, KIF21A, CDK3, CTSC, ARHGEF39, HPS1, NME6, HES6, GAB4, BCL2L12, B3GNT7, IFI27L1, HADH, GK2, FIS1,
ZNF395, IL1B, CENPP, LRRC32, BTBD1, TRAPPC2L, TXNDC8, KRT19, SLC4A1, RNF43, POT1, ZNF627, ZNF432, CDK5RAP2, CDC25B, CAMK2N2, ACSL3, EIF3K, SNCB, MRPS33, LRRC18, DSG2, EPS15, NAA30, DLG2,
PRRG2, LRCH2, ZNF181, UBXN10, TMEM72, TRPC7, ZSCAN23, CMIP, CHMP1A, SLC25A28, PTPRH, ZNF24, KIF2C, MIMS1, KRABD5
